Gene set: TG(22:0/22:4(7Z,10Z,13Z,16Z)/22:1(13Z))
Species: Homo sapiens
Database: Harmonizome dataset HMDB Metabolites of Enzymes
Link: http://www.hmdb.ca/metabolites/HMDB46789
Set type: metabolite
Association: protein-metabolite associations by manual literature curation
Measurement: association by literature curation

Genes (34):
APOA1, APOA4, APOA5, APOB, APOC3, APOE, CD36, CEL, CES1, CETP, CPT1A, CPT1B, CPT2, DGAT1, DGAT2, LIPA, LIPC, LIPE, LIPF, LIPG, LPL, MGLL, MOGAT1, MOGAT2, MOGAT3,
MTTP, P4HB, PLB1, PNLIP, PNLIPRP1, PNLIPRP2, PNPLA3, PNPLA4, SLC27A1
